Organism: Homo sapiens
Source: miEAA, NPInter mature

microRNAs (47):
hsa-miR-4429, hsa-miR-4319, hsa-miR-125a-3p, hsa-miR-23c, hsa-miR-877-3p, hsa-miR-136-3p, hsa-miR-370-3p, hsa-miR-582-3p, hsa-miR-7-2-3p, hsa-miR-223-3p, hsa-miR-4770, hsa-miR-23a-3p, hsa-miR-543, hsa-miR-135b-5p, hsa-miR-4306, hsa-miR-212-5p, hsa-miR-185-3p, hsa-miR-186-3p, hsa-miR-328-3p, hsa-miR-4262, hsa-miR-615-3p, hsa-miR-139-3p, hsa-miR-192-3p, hsa-miR-129-2-3p, hsa-miR-6088,
hsa-miR-125b-5p, hsa-miR-215-5p, hsa-miR-151a-3p, hsa-miR-23b-3p, hsa-miR-323a-3p, hsa-miR-874-3p, hsa-miR-187-3p, hsa-miR-10a-3p, hsa-miR-217-5p, hsa-miR-365b-3p, hsa-miR-129-5p, hsa-miR-143-3p, hsa-miR-205-5p, hsa-miR-151b, hsa-miR-455-3p, hsa-miR-365a-3p, hsa-miR-130a-3p, hsa-miR-423-5p, hsa-miR-652-3p, hsa-miR-4644, hsa-miR-3184-3p, hsa-miR-181b-3p

microRNA set: NONHSAG021670
